# GO0060445 branching involved in salivary gland morphogenesis

Organism: Rattus norvegicus
Source: miEAA, miRWalk GO mature

microRNAs (2):
rno-miR-214-3p, rno-miR-494-3p
